# combined oxidative phosphorylation deficiency 53

Organism: Homo sapiens
Source: GenCC gene-disease validity submissions

Genes (1):
- C2orf69 (chromosome 2 open reading frame 69): strong (autosomal recessive, Labcorp Genetics (formerly Invitae)) PMID:33945503 PMID:34038740

Identifier: MONDO:0030378
